Cell type: placental stromal cell, placenta
Species: Homo sapiens
Database: Human Reference Atlas ASCT+B tables
Located in: chorionic mesoderm; cell island; villous mesenchyme
Organ: placenta
References: https://doi.org/10.3390/cells1041061; https://doi.org/10.1016/j.jcyt.2017.03.001; https://doi.org/10.1186/s13287-017-0757-1; https://doi.org/10.1095/biolreprod51.4.739; https://doi.org/10.1095/biolreprod.108.075226

Gene markers (4):
THY1 NT5E CD44 ENG
